microRNA set: calcium ion transmembrane transport (GO:0070588)
Species: Rattus norvegicus
Database: miEAA, GO Annotations indirect mature

microRNAs (3):
rno-miR-26b-5p, rno-miR-135a-5p, rno-miR-1-3p
